Organism: Saccharomyces cerevisiae S288C
Source: Saccharomyces Genome Database phenotype annotations

Genes whose perturbation gives this phenotype (1):
- AIF1 (Aif1p): null, classical genetics, reduction in caspase-independent programmed cell death induced by caspofungin PMID:28357223

Phenotype: apoptosis: decreased (caspofungin)
Parent terms: is a apoptosis: decreased
